Organism: Homo sapiens
Source: ChEA3 tissue library, hematopoietic
Content: genes co-expressed with the factor in samples of this tissue

Co-expressed genes (300):
TMEM14C, NUDT19, RAP2B, CA1, PDCD4, HCN3, AKR1C3, PNPO, TMEM14B, SMIM10, PIP4K2A, ATP5IF1, ADD2, CDC42BPA, RPL21, CDH1, ELOVL6, PRDX2, CAST, RFESD, APOBEC3C, NADK2, ALDH1A1, AMMECR1, AHSP,
LRRC75A, SLC48A1, RP11-572P18.1, HLTF, ZNF850, SOD1, SLC16A9, RPL23, EPCAM, RIF1, ARV1, EIF2S3, UROD, LCLAT1, ADAMTS3, FZD5, RO60, TAL1, MBOAT2, PDZD8, ATP7B, SLC40A1, TMEM14A, MPC2, WDR12,
HOOK1, GATA1, PIP5K1B, TRIB2, CNRIP1, RPL7P9, MRPS17, RPL5, HIGD1A, DCUN1D1, LCA5, PEAR1, SLC2A4, MRE11, CASP3, HNRNPA1L3, MTPAP, METAP2, UBXN10, THRB, FXN, RPS3AP26, SLC2A14, CNOT9, EEF1A1P22,
FAM89A, RP4-593M8.1, RRP15, RPS3AP5, MLLT3, GDPD1, CXADR, ZNF835, PRELID3A, LEPR, NECAB1, HSP90AB3P, GJB7, TSPYL1, TXN2, EEF1A1P11, RPL7P23, CALM2, ATP7A, TMEM209, PAK1IP1, EEF1A1P6, STON2, LYRM7, EIF2S1,
CTC-575D19.1, SKA2, SLC44A4, HDDC3, PDK3, TRIM5, FAM124B, EEF1A1P13, NMNAT3, RPS3AP6, LRRC7, HMBS, PAFAH1B2, DDI2, RPL7P1, RP11-69L16.5, EEF1A1P19, MTLN, KNL1, TFRC, TST, LRRCC1, RP11-599B13.9, CTSE, PPIP5K2,
TAF9, PSMB5, ANP32E, CA2, GABPB2, RPS3, AGTR1, SPMIP11, MFSD2B, CCDC32, HMGN5, EEF1E1, B3GALNT1, RP11-371A22.1, CTTN, C1orf198, NUP107, RPF2, NPM1, ST6GALNAC1, VDAC3, THRAP3, PRKAR2B, ATP1B2, SLC25A15,
NUP37, RPL7P6, SKP1, IGSF1, PIGR, GSTT1, CYB5A, EPS15, PRELP, CNOT7, PTMAP5, STX2, HBS1L, GLRX, CHP1, RPL3, PPA2, TMEM67, ATF7IP2, AKR1C1, NDUFV2P1, FECH, DENND10, RP1-278E11.3, EEF1A1P9,
NUP43, GTF2A2, RP11-355O1.7, NUP62CL, CCND2, RPL21P120, NOP58, RP11-267J23.1, FAM114A2, RP11-215A21.2, TUNAR, APOC1, SRSF6, OTUD7B, PPT2, C1orf56, PSMA3, NPM1P34, ABC8-43014700C16.1, ACYP1, BROX, ICAM4, RPL21P39, ZNF765, TMEM33,
PPP2R1B, E2F8, RHD, RP11-708L7.9, ASNSD1, ODAPH, PSMC1P1, RPL7, AIPL1, MIER1, RSRC1, ADAT2, GSTCD, NPM1P6, DYNC2LI1, TTC8, PKLR, THAP5, ARF6, TPGS2, CTD-2192J16.15, RPS18, GOLIM4, CAGE1, TAT,
RP11-151F5.2, ALDH6A1, RGS22, MRPS9, RPSAP12, MOGAT3, PCBD2, TOR1AIP2, DLGAP5, EIF2B3, RP13-585F24.1, RP11-778D9.4, RP11-411B6.6, DHRS11, RPL3P7, ZNF221, AC073065.3, TRIM45, PLPP4, WIPF3, LSM12, TRIM59, RPL7P44, OAT, ZNF492,
YWHAQP5, RPGRIP1L, ZNF969P, CBLL1, LRRC74BNL, RCL1, DAAM1, AC010468.1, KLHL27, ZNF215, MYH10, GRTP1, MOSPD1, MRPL39, DPH6, ARMC8, ACSM1, SEC14L2, EXPH5, PPP1CB, MGST2, NECTIN4, RPL21P119, RPL23A, NPM1P21,
ATG4A, FAM178B, CAPZA1, PCCB, RP11-665E10.1, KRT13, POLR1G, HNRNPA1P10, CMBL, SH3TC2, EEF1B2P6, RPL15, CWC15, TADA2A, MORN4, RPL4P5, CAPRIN2, PRKAB1, EIF1AD, RPS11P7, PANK2, GEMIN2, POLR2F, XRRA1, MAL

Transcription factor: NFIA (nuclear factor I A)
